Gene set: PINK1-PRKN Mediated Mitophagy
Species: Homo sapiens
Database: Harmonizome dataset Reactome Pathways 2024
Link: https://reactome.org/PathwayBrowser/#/R-HSA-5205685
Set type: pathway
Association: protein-pathway associations from curated pathways
Measurement: association by literature curation

Genes (32):
- ATG12 (autophagy related 12)
- ATG5 (autophagy related 5)
- ATG9A (autophagy related 9A)
- MAP1LC3A (microtubule associated protein 1 light chain 3 alpha)
- MAP1LC3B (microtubule associated protein 1 light chain 3 beta)
- MFN1 (mitofusin 1)
- MFN2 (mitofusin 2)
- MTERF3 (mitochondrial transcription termination factor 3)
- OPTN (optineurin)
- PINK1 (PTEN induced kinase 1)
- PRKN (parkin RBR E3 ubiquitin protein ligase)
- RPS27A (ribosomal protein S27a)
- SQSTM1 (sequestosome 1)
- TBK1 (TANK binding kinase 1)
- TOMM20 (translocase of outer mitochondrial membrane 20)
- TOMM22 (translocase of outer mitochondrial membrane 22)
- TOMM40 (translocase of outer mitochondrial membrane 40)
- TOMM5 (translocase of outer mitochondrial membrane 5)
- TOMM6 (translocase of outer mitochondrial membrane 6)
- TOMM7 (translocase of outer mitochondrial membrane 7)
- TOMM70 (translocase of outer mitochondrial membrane 70)
- UBA52 (ubiquitin A-52 residue ribosomal protein fusion product 1)
- UBB (ubiquitin B)
- UBC (ubiquitin C)
- UBE2D2 (ubiquitin conjugating enzyme E2 D2)
- UBE2D3 (ubiquitin conjugating enzyme E2 D3)
- UBE2L3 (ubiquitin conjugating enzyme E2 L3)
- UBE2N (ubiquitin conjugating enzyme E2 N)
- UBE2V1 (ubiquitin conjugating enzyme E2 V1)
- VDAC1 (voltage dependent anion channel 1)
- VDAC2 (voltage dependent anion channel 2)
- VDAC3 (voltage dependent anion channel 3)
